# ALDOC

Organism: Homo sapiens
Source: miEAA, miRTarBase mature

microRNAs (19):
hsa-miR-454-5p, hsa-miR-6749-3p, hsa-miR-6813-5p, hsa-miR-6734-5p, hsa-miR-423-5p, hsa-miR-1914-3p, hsa-miR-133a-3p, hsa-miR-335-5p, hsa-miR-202-5p, hsa-miR-5194, hsa-miR-4281, hsa-miR-6883-3p, hsa-miR-7106-3p, hsa-miR-6738-5p, hsa-miR-3184-5p, hsa-miR-2116-3p, hsa-miR-615-3p, hsa-miR-6085, hsa-miR-4283
